Organism: Homo sapiens
Source: Harmonizome
Sets of proteins targeted by drugs by data aggregation

NIPRADILOL: ADRB3
ARC-239: ADRA2B, ADRA2A, ADRA2C
ABIVERTINIB: BTK, JAK3, FLT3, EGFR
PIPERIDOLATE HYDROCHLORIDE: CYP3A4
BMS309403: APOA1
AH 11110: ADRA1B
MILREBRUTINIB: BTK
VINCLOZOLIN: AR
  A racemate comprising equimolar amounts of (R)- and (S)-vinclozolin. A fungicide used mainly on oilseed rape, vines, fruit and vegetables to control Botrytis, Sclerotinia and Monilia spp. (Chemical Entities of Biological Interest Ontology, CHEBI_9986)
ESMIRTAZAPINE: HTR3A, ADRA2A, HTR2A
XCL2: XCR1
  chemokine (C motif) ligand 2.  (NCBI Entrez Gene Database, 6846)
TIMBETASIN: TMSB4X, ACTA1, ACTG1, NFKB2, NFKB1
[3H]CPP: GRIN1, GRIN2D, GRIN2C, GRIN2A, GRIN2B
QUINAPRIL: AGT, ACE
  An isoquinoline that has formula C25H30N2O5. (Chemical Entities of Biological Interest Ontology, CHEBI_8713)
IPCONAZOLE: PPARD, NFE2L2, AR
E7: C3AR1
ML347: BMPR1A, ACVRL1, ACVR1
PHENYLPROPANOLAMINE: ADRA2A, ADRA1A
MRS1476: ADORA3
PD 176252: NMBR, GRPR
TC14012: ACKR3
DIPYRIDYL: CBFB, RUNX1, BAZ2B, EHMT2
CBP-501: MAPKAPK2, MARK3
CEFOTIAM HYDROCHLORIDE: L3MBTL1, POLI, POLK, BAZ2B, KDM4A, EHMT2
FERULATE: APP
SIPAGLADENANT: ADORA2A
RO-70-0004: ADRA1B, ADRA1D, ADRA1A
BI-9564: BRD7, BRD9
BRADYZIDE: BDKRB2
TW-37: BRAF
METHYL PARATHIONE: THRB, ALDH1A1, VDR, CYP3A4

Collection: DGIdb Drug Targets 2026
